# purine nucleobase binding

Organism: Rattus norvegicus
Source: Gene Ontology annotations
Aspect: molecular function
Evidence codes: ISO sequence orthology

Binding to a purine nucleobase, an organic nitrogenous base with a purine skeleton.

Genes annotated directly (2):
- Pnp (purine nucleoside phosphorylase): enables, ISO
- Pygl (glycogen phosphorylase L): enables, ISO

Further genes annotated to more specific terms (1):
Aprt

Identifier: GO:0002060
Synonyms: purine base binding
Parent terms: is a nucleobase binding
Child terms with annotated genes: adenine binding (1)
